oxidopamine
Homo sapiens, DSigDB

Evidence: ChEMBL activity

Targets (2):
- RECQL (RecQ like helicase): Potency 125892.0 nM; Potency 8912.5 nM
- THRB (thyroid hormone receptor beta): Potency 39810.7 nM
